Organism: Homo sapiens
Source: miEAA, GO Annotations indirect mature

microRNAs (50):
- hsa-miR-1-3p
- hsa-miR-124-3p
- hsa-miR-1249-5p
- hsa-miR-1253
- hsa-miR-1343-5p
- hsa-miR-149-3p
- hsa-miR-223-5p
- hsa-miR-26b-5p
- hsa-miR-3150a-3p
- hsa-miR-3175
- hsa-miR-3202
- hsa-miR-4251
- hsa-miR-4303
- hsa-miR-4311
- hsa-miR-4329
- hsa-miR-4434
- hsa-miR-4463
- hsa-miR-4510
- hsa-miR-4516
- hsa-miR-4524a-3p
- hsa-miR-4728-5p
- hsa-miR-491-5p
- hsa-miR-5197-3p
- hsa-miR-541-3p
- hsa-miR-5703
- hsa-miR-5739
- hsa-miR-574-5p
- hsa-miR-586
- hsa-miR-6127
- hsa-miR-6129
- hsa-miR-6130
- hsa-miR-6133
- hsa-miR-654-5p
- hsa-miR-675-3p
- hsa-miR-6760-5p
- hsa-miR-6761-5p
- hsa-miR-6763-5p
- hsa-miR-6767-3p
- hsa-miR-6769a-5p
- hsa-miR-6769b-5p
- hsa-miR-6785-5p
- hsa-miR-6797-5p
- hsa-miR-6825-5p
- hsa-miR-6867-5p
- hsa-miR-6878-5p
- hsa-miR-6883-5p
- hsa-miR-8485
- hsa-miR-873-3p
- hsa-miR-92a-2-5p
- hsa-miR-939-5p

microRNA set: gonadotropin-releasing hormone receptor activity (GO:0004968)
